# ca2

Organism: Homo sapiens
Source: Harmonizome dataset GeneRIF Biological Term Annotations
Set type: biological term
Association: gene-biological term associations from literature-supported statements describing functions of genes
Measurement: association by literature curation

carbonic anhydrase II. The protein encoded by this gene is one of several isozymes of carbonic anhydrase, which catalyzes reversible hydration of carbon dioxide. Defects in this enzyme are associated with osteopetrosis and renal tubular acidosis. Two transcript variants encoding different isoforms have been found for this gene. [provided by RefSeq, Jun 2014] (NCBI Entrez Gene Database, 760)

Genes (652):
CHP1, S100A4, F9, LCP2, TCAP, C1QA, FURIN, TALDO1, IL10, F13B, PARP1, TMEM165, GP6, HSP90AA1, TRPM8, PPP3CA, FAM3A, CACNA1H, CXCR3, FGF12, HPCA, PDE5A, GPR39, RGS14, ANXA6,
MMP1, TFEB, ITPKA, SUCNR1, STAT1, LRRC26, GNAQ, TRPV4, ULK1, BCL10, CALM1, VEGFA, ADRB3, NUCB2, NRGN, PRKACA, KCNB2, FXYD1, CCR5, CCK, CHERP, PRKAB1, NFKB1, PRKCB, PKD2,
ATF6, SOST, ESYT3, CLDN12, NOS1, RELA, GRK2, PDGFB, RPH3A, ITGA7, XCR1, CDH1, ITGA4, RYR3, TPCN1, CASK, WNT5A, KCNMB1, JPH1, RGS13, SCN1B, S100A2, PHLDA1, PTPRA, ACTC1,
ATP2B4, ATP2B1, DEFB103B, PPP1R1A, SOX2, RGS2, CXCR2, PPL, MIR506, AKAP12, TRPC6, BEST4, PTGS2, KCNN4, ORAI1, SNCA, NRG1, PKD1, PITPNM1, PRKAA2, ARHGEF12, HMOX1, MYL9, CERK, GUCA2A,
GSK3B, WNK4, GPR55, TACR1, CLEC4G, TGFBI, ITPRID2, CAMK2B, HMGB1, CD209, SRC, ESYT1, PLSCR4, SLC25A24, MAPK1, VWF, ADAMTS13, EFHC1, FERMT3, YES1, CAMKK2, CRACR2A, JPH2, MLXIPL, HTT,
AR, AKAP5, GJB1, PRSS8, GNAI1, SLC24A4, FBP1, IL3, MEF2C, ATP2A3, GET3, MCL1, CALCA, PLCZ1, CYBB, CDKN1A, TMBIM4, TESPA1, MCOLN2, TRPC4AP, S1PR1, VSNL1, APOE, DMC1, GP1BA,
PLCH1, CALB2, TACR3, SLC8A1, HSP90AA2P, IL6, CACNA1A, PDE4A, ANXA4, ATP2B3, SMAD2, MCOLN3, CLIC2, CLTC, C1QBP, MAPK8, ITPKC, F13A1, EEF2K, TRPC7, GABARAPL2, MASP1, NPTX2, ZDHHC17, ATP2A1,
ORMDL3, TNC, RACGAP1, ESYT2, CACNA1G, LDLR, PTK2B, BAX, ATP2A2, PSEN2, PCP4, CHRM3, BMP2, ROCK1, BEST1, CAMK2G, NLRP3, AURKA, RGN, MAPK14, PLSCR2, VTI1B, BIK, CACNA1I, VAPB,
ALB, CXCR1, HHIP, DNM1L, TNFSF13B, MTOR, ATP2C1, P2RX7, TP53, OTOF, PRTN3, CAPN2, HSP90B1, AQP2, MCU, CSK, APOB, KCNJ5, CAMP, CASQ2, CATSPER1, SLC8B1, RSPO3, UTS2, ANO1,
STIM2, FGFR1, MMP9, UCP3, AKT1, RGS3, SLIT2, ASGR1, TPT1, VWA2, ADRB2, ITGB2, CFL1, ARHGEF11, CETN3, S100A11, ATP4B, OPA1, PTGES, CALR3, ESR1, F3, AHNAK, TRPM7, CABP4,
KISS1R, SOD1, EPB41, RHOA, KISS1, CALB1, ADCYAP1, F2, SELP, ZP4, LAMP1, PDIA3, SLC8A3, PDGFA, STIM1, AIFM1, TRPC1, TRPV2, TARDBP, APP, SHOC2, COMP, OCRL, IRF3, TRPA1,
DSTN, NHERF2, APPL1, MCOLN1, KCNQ2, GEM, F2RL1, SARAF, GRM5, FKBP1B, TLR4, IFNB1, CRBN, SERPINE1, MASP2, VAV1, PRKCG, PKHD1, TPM1, TNFRSF1A, COL3A1, F8, UBR4, PLCB3, CCL2,
IL2, LPL, KCNIP3, ITGB1, CREBBP, OXT, AREG, SPART, KCNC4, GHRL, STMN2, DOC2A, DNMT1, S100B, SGK1, SCN2A, WNK3, REM2, FKBP4, TARBP2, ARRB2, PLA2G4A, TLR9, PANX1, GRM1,
SLC24A2, TACR2, NFATC2, KLK6, SNRPE, GJA1, ITGAX, FLNA, PROC, CAMKK1, TGFB1, CA2, CLTB, ACTN2, MBP, MAP3K8, TGM2, CYC1, ORAI2, UNC13D, ZDHHC3, BRAF, CASQ1, ITPR1, EGFR,
DNMT3A, PDE1A, STC1, ADCYAP1R1, PADI4, DNMT3B, VDAC2, CXCL8, GALR2, C1R, SLC9A1, CD38, IGF1, MICU1, CAV3, CACNA1C, WFS1, MBL2, ITGAM, EIF2AK3, TNNI3, DCN, GPR68, GTF2I, GNAI2,
PRKCQ, RAD51, OPRD1, ITPR3, VCAM1, GCGR, ENTPD1, S100A12, SYT1, MTMR6, FSHR, EVPL, ITPKB, SRI, C1QC, GPRC6A, KCNMA1, PLA2G6, RYR1, SPHK1, MYLK, P2RX4, DSG3, EGF, PLA2G2A,
TRPM5, TWIST1, CREB1, FKBP1A, PNKD, CTNNB1, PLSCR1, MAOA, TLR2, TNFAIP3, MST1R, PLCB2, SLC11A2, IQGAP1, IL13, ASIC1, TGM3, CERS6, NTS, NOS3, UQCC1, TPCN2, SLC25A23, IGF1R, CAV1,
GJA8, CYSLTR2, CASR, F7, CFTR, CDC42, CAMLG, TRPC4, TCF3, KCNK2, PSPH, RN7SK, RASA4, GPBAR1, CACNA1D, PRKCA, PLCG2, F2RL3, PDCD6, KDR, ATP2B2, NOX1, AVPR2, OLR1, MAPK3,
SNAP25, MIR25, PDGFRA, ERO1A, CLTA, TRPM2, CSF2, NTSR1, DSC3, CHUK, PLN, THBS1, IAPP, FCER2, DOC2B, C5, C1QB, KCNS3, CBX3, TMBIM6, PLSCR3, CHGA, MAP2K2, CDK9, PSEN1,
NUMB, S100P, CAMTA1, FN1, BTK, ANXA1, PDE4D, CACNA1B, ADCY8, CPLX1, VN1R17P, LETM1, EDNRA, MYH7, MICU2, CACNB4, RAP1A, F2R, SEC61A1, HRC, CLDN2, CABP1, PTPN11, P2RY6, SYK,
MUC2, CXCL14, SLC25A4, HERPUD1, RAF1, CACNB3, MT3, HRAS, CACNA2D1, DUOX1, PECAM1, CCN2, AGT, GIMAP5, GRIK1, KLRK1, MADCAM1, SCN5A, ITGA6, CIB1, GPR35, TRPC5, CHRNA7, ORAI3, DYSF,
CLEC4M, TRPC3, IL1A, PIK3CG, TNNT3, IL1B, RYR2, PRKCD, TRPV5, NME2, PDCD1, PPP2CB, PRKG1, C5AR1, CSNK1A1, PRKCE, GUCY2F, SNAPIN, S100A6, PPP1CA, GJB2, SFRP2, NOX5, BCL2, JSRP1,
CACNA2D3, KCNA3, CALY, VIPR1, PDE3A, SIRT6, ATP2C2, RAPGEF3, ACER2, CD19, CA12, TRPV1, ASPH, ZP3, FAS, PIK3CA, MYBPC3, TSPO, GLRA1, DAG1, HSPA5, GSN, CDC25C, PPP2R5A, ITPR2,
DEFB4A, ITPRIP, TLR7, RASAL1, SFRP4, HRH3, TNF, PTEN, CRP, MX1, P2RX1, SFTPA1, CACNA1E, JUP, CXCL12, CD207, FKBP8, XIAP, TNNT2, FGFR2, SLN, CACNA1F, P2RX3, PRKN, PAK1,
TIMM50, CALHM1, RACK1, RGS7, TRPV3, KIF1B, GUCA1A, UCP2, NUCLEOLIN, BLNK, CD36, PPP1R12A, TRPM4, SHC1, EDN1, MFN2, SLC8A2, TNNC1, AGTR1, KCNN2, SLC4A1, GJA5, FPR2, RAP1GDS1, CRYAB,
HRH2, MIR328, SLC25A27, CHRNE, S100A1, KCNH1, CAPN1, EZR, NUCB1, THBD, F2RL2, MS4A2, COPS5, LCK, NPHS1, TRPV6, ALOX5, BGLAP, FFAR1, RAB11B, CACNA1S, BDNF, LGALS1, P2RY2, PLCG1,
NFATC1, ENKUR
